Organism: Homo sapiens
Source: miEAA, NPInter mature

microRNAs (5):
hsa-miR-204-3p, hsa-miR-211-3p, hsa-miR-22-3p, hsa-miR-615-3p, hsa-miR-892c-3p

microRNA set: TROAP
